Organism: Mus musculus
Source: Gene Ontology annotations
Aspect: biological process
Evidence codes: ISO sequence orthology

Genes annotated directly (1):
- Efemp1 (epidermal growth factor-containing fibulin-like extracellular matrix protein 1): involved in, ISO

Further genes annotated to more specific terms (24):
Atp1b2, Bmerb1, Ccr2, Cers2, Crkl, Csf1, Cx3cl1, Cx3cr1, Fas, Fgf9, Fubp1, Gpr183, Grin1, Idh2, Lrp1, Ntm, P2rx4, P2ry12, Ptger2, Ptprz1, Stap1, Tiam1, Trem2, Vim

GO term: regulation of glial cell migration
Any process that modulates the frequency, rate or extent of glial cell migration.
Identifier: GO:1903975
Synonyms: regulation of glia cell migration
Parent terms: is a regulation of cell migration
Regulates: regulates glial cell migration
Child terms with annotated genes: regulation of Schwann cell migration (10); negative regulation of glial cell migration (7); positive regulation of glial cell migration (15); regulation of microglial cell migration (8); regulation of astrocyte chemotaxis (2)
